# ZKSCAN7 (zinc finger with KRAB and SCAN domains 7)

Organism: Homo sapiens
Source: ChEA3 tissue library, skin
Content: genes co-expressed with the factor in samples of this tissue

Co-expressed genes (300):
AC110926.4 AC016712.1 TCF23 DEPDC4 APOC1P1 CYP3A43 BCL2L15 HAMP ELOCP33 LINC03042 IZUMO2 GPR82 PSPN CEACAM22P MKRN9P YWHAQP5 RP11-58E21.1 AC111200.2 BEND2 FFAR4 FRRS1L ATP1A4 PDCL DIRAS2 STMND1
HMGB1P8 SLC36A2 RBM22P2 FCRL2 CASP16P SLC13A5 SCIMP LRRD1 CTD-2521M24.4 RP11-809N15.3 ZNF713 RP11-270M14.1 NLRP12 ABCC6 ZNF385C FBXO48 ABHD1 ZNF835 MPIG6B BNIP3P28 AL354828.2 DAND5 TTC16 RPS6P20 RP11-229P13.2
AP006285.1 AP006285.2 TMEM266 ZNF620 ACOXL CYP1A2 MTCO1P25 KCNK3 SPIB DFFB BNIP3P37 WBP2NL DNAJC5B CFAP97D1 C1orf167 KLB CTB-167G5.6 TERB1 RP11-586D19.1 AGBL4 NUGGC MOBP CMB9-22P13.1 SYNPO2L SCN3B
CCDC198 CDH7 ZNF674 DHODH MYT1L RP11-804M7.1 HMGB1P39 WDR31 NPFFR1 RASL10B RP11-566K19.12 CCNB3P1 HSCB TMEM105 ZNF230 SNTG1 NCMAP CRTAM SULT2A1 TMEM145 CD300LG RP11-624J6.2 ZNF826P MTCO1P17 SLC51A
RHBG MSANTD1 PDCD6IPP2 MDS2 CATSPERG PCDHGA8 SLC26A8 LILRA2 MEFV VSIG1 FAM9B AC009967.3 PGA3 TTLL7 PLEKHD1 ZIM3 ZNF969P CTB-134H23.3 USHBP1 PRSS40A TMEM130 KCNG4 ADGRD2 POLN FCAR
CTRC CATIP HFE PDE6B RP11-333E13.4 SLC29A4 AGXT DRAXIN ZSCAN2 FAM161A ZNF396 PRND CLNK SLC19A4P ZNF785 IGHVII-30-43 LGSN CYP17A1 CSTL1 ACTG1P9 AL353898.1 RP11-77H9.1 CFAP74 RP11-124D2.7 PTGES3L
FUT6 RND1 SVOP AC019109.1 SYNE4 TMEM169 CDH18 ZNF556 RP11-347C12.3 RP11-339B9.1 OLA1P2 PRR19 CTD-2547L16.3 ZNF843 ASB18 CRIPTO3 KRTAP9-6 FAM153CP RP11-791G16.2 ZNF169 EIF3EP2 IAPP ZNF583 MTND4P30 PTCHD1
RP11-307A17.2 INGX MYCBPAP MRPS17P1 VENTX ATCAY CDH17 PDE4C ONECUT3 TMEM213 CEP76 LYRM4 PDZD7 AARD CTC-281F24.3 CDC20B MORN3 PRR27 SLC5A5 MINAR2 GPR37L1 ZKSCAN3 F2RL3 RP11-346I3.2 CABP4
OTUD6A MTFMT RP1-217P22.2 ZNF283 Z97634.3 SLIRP-OT1 NYAP2 DYDC1 LA16C-431H6.6 RP11-310N16.1 KCTD19 MAST1 RIMKLA AC005176.2 ZNF660 RINL AC010287.1 SEC14L4 SPMIP5 FAM227A ZNF382 IARS2P1 FBXW10 RP11-23E10.4 PSMD10P2
RP11-15G8.1 SH2D6 RP11-266L9.1 ZNF665 PNLIPRP1 HECW1 B3GALT1 ADGRG2 NOS2P3 SMIM31 CHST6 DRC8 DGKB ADAM29 AMD1P4 PRAM1 HCAR1 TASL GTF2IP11 TM2D1 EFCAB5 FRMPD3 CHRNB4 POU5F1B STRC
LRMDA AP3B2 TMPRSS11BNL KCNE1 DACT3 RPLP0P2 SLC30A2 TVP23C CRX USE1 CEP112 GEMIN6 LGI1 LILRB1 CIROZ ZIK1P1 CTC-539A10.7 SLC12A3 HAP1 IMMP1L SLA2 IL12RB1 XKR5 LRRC36 TBXA2R
CD300LD BRDT GP2 TPTE2P2 CAPS OR51E2 C5AR2 NMNAT1 FAM186A ZNF154 AC156455.2 RASGRP3 IL10 HYAL4 AICDA LY9 OR13I1P ZNF345 RP11-820K3.3 SAG RTBDN DMBT1L1 GRM6 RP11-286N22.8 ZNF568
